Disease: glycogen storage disease VII
Species: Homo sapiens
Database: Alliance of Genome Resources disease annotations
Description: A glycogen storage disease that is characterized by exercise intolerance, muscle cramping, exertional myopathy, and compensated hemolysis and that has material basis in homozygous or compound heterozygous mutation in the PFKM gene, which encodes muscle phosphofructokinase, on chromosome 12q13.
Identifier: DOID:11721
Synonyms: glycogenosis 7; Glycogen storage disease 7; glycogen storage disease type VII; GSD7; GSD VII; muscle phosphofructokinase deficiencies
Parent terms: is a autosomal recessive disease; is a glycogen storage disease; is a muscular dystrophy
Evidence codes: IAGP association of genotype and phenotype; IDA direct assay; IEA electronic annotation

Associated genes (2):
- HIF1A (hypoxia inducible factor 1 subunit alpha): implicated via orthology, IEA based on Hif1a (Mmu)
- PFKM (phosphofructokinase, muscle): implicated via orthology, IEA based on Pfkm (Mmu) | implicated, IDA PMID:1533013; IAGP
